# LINC01210

Organism: Homo sapiens
Source: Enrichr library lncHUB lncRNA Co-Expression
Set type: genes whose expression correlates most with the named gene across public RNA-seq samples
Resource: https://amp.pharm.mssm.edu/lnchub/

Genes (100):
LCOR, WFDC13, TSPEAR, STAT3, TAS2R30, ARHGAP26, RELB, INO80D, OR51B6, ZNF678, UBN2, FRMD1, PRSS48, CCDC141, SLC9C1, TVP23C, SPATA6L, NFKB2, SLC26A5, ZMYM2, PUS7L, TAS2R13, ZBTB37, NEDD1, ZBED6,
ARL13A, ZNF460, LPP, CCDC186, SLF1, LIN7C, ZC3H11A, PCDHB13, C5orf63, SPIB, TLR10, NHLRC2, DIP2C-AS1, KRT15, GLS, PBOV1, ITGAM, HELB, SOX14, KREMEN1, ZDHHC21, RNF145, KRT32, TRAF2, C9orf152,
PHC3, FEZF2, TNFAIP3, ABHD17C, WNK2, GPR82, FAM221A, TAS2R50, RNF19A, SIM2, SLCO1B7, N4BP2L2, HIVEP1, SFT2D2, SP5, TP73, NFE2L3, PI4K2B, OCLM, GDAP2, KIAA0825, ANKAR, CREB3L1, OR51C1, TC2N,
PCDHB12, ZNF891, RANBP17, CD8B2, POU5F2, ELK4, TAS2R4, BIRC3, FAM3B, FSTL4, AIRE, PLCH1, RLIM, KREMEN2, CATSPERB, ADAM20, PGC, IL5, RALGAPA2, IL17REL, PRSS51, EHF, TTC6, PRRG3, ENTPD4
